microRNA set: regulation of microglial cell migration (GO:1904139)
Species: Homo sapiens
Database: miEAA, GO Annotations indirect mature

microRNAs (1):
- hsa-miR-296-3p
